Organism: Homo sapiens
Source: Probes & Drugs

Targets (6):
- CYP2C9 (cytochrome P450 family 2 subfamily C member 9): biochemical pActivity 6.7
- KCNH2 (potassium voltage-gated channel subfamily H member 2): cellular pActivity 4.3
- PDE4A (phosphodiesterase 4A): inhibitor; biochemical pActivity 8.8; cellular pActivity 8.85
- PDE4B (phosphodiesterase 4B): inhibitor; biochemical pActivity 9.3
- PDE4C (phosphodiesterase 4C): biochemical pActivity 9.0
- PDE4D (phosphodiesterase 4D): biochemical pActivity 9.0

Compound: L-454560
